Organism: Mus musculus
Source: miEAA, miRTarBase mature

microRNAs (4):
- mmu-miR-329-3p
- mmu-miR-362-3p
- mmu-miR-717
- mmu-miR-3097-3p

microRNA set: Tedc2
